ascorbate and aldarate metabolism
Homo sapiens, Harmonizome dataset KEGG Pathways

Link: http://www.genome.jp/kegg/pathway/hsa/hsa00053.html
Set type: pathway
Association: protein-pathway associations from curated pathways
Measurement: association by literature curation

Genes (9):
ALDH1A3, ALDH1B1, ALDH2, ALDH3A1, ALDH3A2, ALDH7A1, ALDH9A1, MIOX, UGDH
